# purine nucleotide transmembrane transporter activity

Organism: Homo sapiens
Source: Harmonizome dataset GO Molecular Function Annotations 2023
Set type: molecular function
Association: gene-molecular function associations from curated gene annotations
Measurement: association by literature curation

Catalysis of the transfer of a purine nucleotide, any compound consisting of a purine nucleoside esterified with (ortho)phosphate, from one side of a membrane to the other. (Gene Ontology, GO_0015216)

Genes (8):
SLC17A9, ABCC4, ABCC5, SLC25A23, SLC25A24, ABCC11, SLC25A5, SLC25A17

Link: http://amigo.geneontology.org/amigo/term/GO:0015216
